Organism: Homo sapiens
Source: ChEA3 tissue library, skin
Content: genes co-expressed with the factor in samples of this tissue

Co-expressed genes (300):
PCMTD1, ZNF273, TRA2A, CD9, CH507-9B2.9, RAB14, CD1A, ZFAND6, ZC2HC1A, PDCD4, MKRN1, AC025335.1, CLDN8, CA13, SIAH1, RAB6A, RP11-569G9.7, RAB1A, OTUD1, GIPC2, PANK1, ZBTB18, SH3BP2, PPP1R2, SPAG16,
ANKRD46, ID4, NPY1R, RAB3D, CLCN3, GJA1, ENDOU, NPTN, CD1E, RALA, MYB, AADACL2, PSMD5, SLC22A3, PREPL, YTHDC1, GLTP, MAT2B, GABARAPL2, FAM153B, CDC37L1, TNFRSF13C, HIPK1, CTD-2287O16.1, BTC,
C11orf71, LRRC1, SRRM1, MYLK4, PPP6C, BCL11B, GCH1, TRIT1, SLC15A1, MEAF6, PEX11B, PPP4R3A, GLCCI1, ZBTB43, YTHDF2, HAL, AXIN2, CNTD1, RPL23, CLEC2A, LDLRAD3, CLPX, XK, POLR2M, RNF149,
FAM153A, ZNF677, USP6, MAP4K5, TSPAN13, CPEB2, NEBL, P2RY1, KMT2E, ARHGEF35, RP11-35D5.4, MAF, NAP1L2, FBXW7, SRSF2, SLC22A5, LSM14A, GATM, NDUFA5, PPP1R14C, TMPRSS11GP, AC005251.3, CCDC152, OARD1, MMD,
SMIM14, CNTNAP3B, CLINT1, BPIFC, KIF21A, IQANK1, NAB1, TUSC1, CHPT1, H3-3B, MRFAP1L1, TPRG1, TNFRSF19, H3-3A, ACADL, EIF4E, CCL15-CCL14, HECA, CPEB3, RAB40B, PHYHIPL, OTUD7A, FOXQ1, CTNNBIP1, SLC28A3,
FAM135A, UVSSA, FBXO3, CTD-2290C23.1, STK24, GAN, PLEKHF2, PROM2, RALYL, GLB1L3, YTHDF1, CDC42SE2, L3MBTL4, ZNF548, AFTPH, UBE4B, VPS36, KLRF2, PPM1B, TRAPPC6B, GAL3ST4, SLC19A2, BMP7, SLC49A4, TTC32,
RUNDC3B, MANSC1, RAB2B, LRATD1, RP1-278E11.3, RIOX2, MTMR11, LRIG2, SRGAP2C, SS18L1, TUFT1, RERGL, TMEM168, ETFBKMT, KRT77, GABPB2, UBE2E2, CLDND1, TMEM9B, CLDN16, RABL2A, KDM2B, UBE2B, ARHGAP12, HNRNPH1,
PRRC1, P2RY14, YPEL2, BCL11A, AC002310.17, RCOR3, MTND5P26, SHTN1, SNIP1, ARGLU1, EGLN1, MTATP6P26, PLA2G4D, EAF1, REST, COIL, RETREG1, MTHFD2L, RWDD4, GTF2IP1, NEIL2, ELMOD1, ADTRP, SMNDC1, DLG5,
TANC1, SERPINB13, C2orf69, HYCC2, TET3, PLEKHA1, MPP7, LRRC75A, ANKRD62P1, CCL14, MOB1B, C1orf210, CUL4A, LAPTM4A, MYO6, DLG2, ABI1, RAB11A, N4BP2L1, IL33, MPZL3, NMNAT3, NHLH2, MBTD1, STXBP3,
KLF5, EPPK1, KLRA1P, NPM1P41, RFFL, VBP1, GRIP1, ANGPTL5, ZNF550, ZFP14, YTHDC2, CMPK1, IKZF5, TIFA, TULP4, PPP3CB, PCDHB4, GCA, SEH1L, MAFB, GRHL2, USP32P1, NACA4P, PRDM1, ETV3,
NDFIP2, FAM204A, LEPR, RMND5A, RAMAC, CNOT6, R3HDM2, GSTA4, AL928654.7, AQP3, C5orf46, LMBRD1, AC005351.1, SULT1E1, OR7E28P, CLIP4, CSTA, NIPAL1, PCMTD2, SMIM13, WIF1, AFF1, MBNL2, CHRFAM7A, TFAP2A,
BCAP29, OCLN, NCCRP1, C1orf56, BRWD3, ALG13, ZNF418, KLF11, MAP3K1, GRAMD1C, RAB10, KIF13A, RP11-493E3.1, ANO1, RORA, RTN1, ZRANB2, ANKRD42, INSYN2A, PRIMPOL, NMU, FAM76B, CILK1, IER3IP1, ZNF772

Transcription factor: TFAP2C (transcription factor AP-2 gamma)
